ZNF81 (zinc finger protein 81)
Homo sapiens, DoRothEA, low-confidence levels D and E

Confidence scale: A (highest, curated) to E (lowest, predicted from motifs or co-expression)

Confidence E, positive mode of regulation (351):
AASDH ACAP2 ACIN1 ADAM17 ADAR ADAT1 AFG2A AGO3 AKAP11 ALMS1 ANKFY1 ANKRD17 ANKRD26 ANKRD52 AP4E1 ARK2N ASCC3 ASXL2 ATAD2B ATM ATP2C1 ATP7A ATR ATXN2 ATXN7
BDP1 BICD2 BRD10 C2CD3 CAD CASP8AP2 CBL CCAR1 CCNT2 CDC42SE1 CDK12 CDK13 CELF1 CEP104 CEP135 CEPT1 CHD9 CHORDC1 CIAO1 CLCC1 CLEC16A COG3 COG5 CPSF6 CRLF3
DCAF17 DENND4B DHX9 DNAJA4 DNAJC16 DNAL1 DRC2 EBLN2 EDEM3 EIF4G3 ELK4 ELP1 EMSY EP400 EP400P1 ERV3-1 FAM106A FAM199X FAM219B FAM241A FAN1 FARP2 FBH1 FBXO22 FGFR1OP2
FIRRM FRRS1 FUBP1 GABRR2 GANC GART GATC GBF1 GCN1 GDAP2 GGCX GIGYF2 GIT2 GNL3L GOLGA3 GPATCH2 GPATCH2L HEATR1 HELZ HMG20A HNRNPA2B1 HNRNPA3 HNRNPH1 HUS1 HYCC2
INO80D INPP4A INTS2 INTS6 INTS8 INVS ITSN2 JRKL KAT6A KATNBL1 KDM5A KIAA0586 KIDINS220 KLHL28 KLHL9 KMT2D LARP4 LARS1 LCOR LHX4 LIG3 LRRC69 LTN1 LYST MAB21L3
MAML1 MAP3K7 MATR3 MCM3AP MCM8 MDN1 MED23 MEMO1 MFAP3 MGA MIA3 MKLN1 MLANA MLLT11 MPHOSPH9 MRPS5 MTFR1 MTMR4 MTMR9 MTREX MYSM1 NBEAL1 NBPF9 NCAPD3 NCBP1
NCBP3 NCOR1 NEK4 NEK9 NEMF NFAT5 NFATC2IP NFYA NHLRC2 NIPBL NOL8 NOM1 NOMO3 NR2C2 NRDC NT5C2 NUFIP2 ODF2 OTUD4 OTUD6B OTULIN OXSR1 PAPOLA PAPOLG PATL1
PEAK1 PEX26 PGS1 PHC3 PHF20L1 PHF6 PHF8 PI4KA PIGF PLEKHA8 PNPT1 POGK POGLUT1 POLG POLH POLK POMK POMT2 PPAT PPHLN1 PRP4K PRPF38A PRPF39 PRR14L PRRC2C
PTAR1 PTPDC1 PURB PUS7L RALGAPB RB1 RBM12B RBM41 RCOR1 REL RELCH RNF111 RNF169 RNF213 RNF34 RPAP2 RPE SACM1L SCAF11 SCAF4 SCLY SEC24C SEPTIN8 SETD5 SETX
SHPRH SIKE1 SLC33A1 SLC35D1 SLC5A3 SLC5A6 SLC60A2 SLC71A3P SLC7A6OS SLFNL1 SLTM SMAD5 SMARCAD1 SMC6 SMG1 SNAPC3 SNX19 SPEN SPICE1 SPIN3 SPRY3 SRCAP SREK1 STK4 STRN
STX17 SUGP2 SUPT20H SUPT7L SUV39H2 SYNJ1 SZT2 TAF1 TAF1A TAF4 TAOK2 TASOR2 TBCCD1 TCHP TEP1 TET2 THOC2 TMEM131 TMEM161B TMEM212 TMEM87B TNRC6B TP53BP1 TRAPPC10 TRIM27
TRIM44 TRIP11 TRMT13 TRNT1 TRPM7 TRRAP TSLIG3A TTBK2 TTC13 TTF2 TTLL11 TTLL4 TUBGCP4 TULP4 TUT7 TYW5 U2AF2 UBA3 UBA6 UBAP2L UBE2G2 UBE4A UBN2 UGGT1 UPF1
UPF3B URB1 USP31 USP37 USP45 USP8 UTP6 VPS13B VPS13C VPS36 VPS53 VRK2 WDR73 XPO4 XPO5 YLPM1 YTHDC2 ZBED4 ZBED6 ZC3H11A ZC3H18 ZC3HAV1L ZDHHC21 ZDHHC23 ZFC3H1
ZFYVE16 ZNF202 ZNF207 ZNF221 ZNF234 ZNF283 ZNF320 ZNF35 ZNF384 ZNF397 ZNF417 ZNF445 ZNF484 ZNF562 ZNF573 ZNF587 ZNF609 ZNF621 ZNF678 ZNF70 ZNF708 ZNF780B ZNF793 ZNF808 ZNF852
ZNF891
